Organism: Mus musculus
Source: miEAA, miRPathDB WikiPathways mature

microRNAs (2):
- mmu-miR-127-3p
- mmu-miR-5046

microRNA set: Eukaryotic Transcription Initiation
